Organism: Homo sapiens
Source: LncTarD

Positively regulated targets (2):
- E2F7 (E2F transcription factor 7): Hepatocellular carcinoma, ceRNA(miR-424-5p), VEGFR-2 signaling pathway(+);cancer progression(+);angiogenesis(+);cell proliferation(+);cell migration(+);cell invasion(+); PMID 33168027
- EZH2 (enhancer of zeste 2 polycomb repressive complex 2 subunit): Gallbladder cancer, ceRNA(miR-217), cell proliferation(+);chemoresistance(+); PMID 34393514

Regulator (lncRNA or gene): MYLK-AS1 (MYLK antisense RNA 1)
